HDGFL3 (HDGF like 3) (part 2 of 4)
Homo sapiens, GTRD 20.06

Method: at least one ChIP-seq meta-cluster of the factor in the promoter, -1000 to +100 bp from the transcription start site

Bound genes, continued:
TTC23L, SH2D3A, FEM1B, AGK, RPSAP46, TRIP13, HLX, AP003068.3, C3orf80, AC112236.2, ENSG00000231154, AC091133.3, KLRG2, MIR4310, DDX19A, LENG8, RRP1B, GDPD1, SLC46A1, ENSG00000260350, LHX3, DGCR2, PRKRA, POLR1C, SORT1,
DCAF6, CCL26, LOC124905134, DNAJC1, MIR4516, EP300, ENSG00000280607, ENSG00000219222, SLC9B2, RHCE, LONP1, GPR161, CA5B, CBX8, RNF212B, SLC25A5-AS1, OSGIN2, PHAX, VPS4A, MGARP, EHBP1L1, DNLZ, HLA-B, ENSG00000268083, KCNC1,
ZNF160, RNF166, ENSG00000225931, STPG3-AS1, STT3A, UFD1, GPR142, PPP1R21, TECPR2, CD40, SHC1, PRKCD, ENSG00000279428, PCGF3-AS2, ZNF107, PGPEP1L, CYP11A1, ZNF592, GATA6, CDC42BPA, AC009065.7, AP001062.1, AC000403.1, ENSG00000266959, CAMK2G,
ENSG00000268230, AC018695.4, ARPC3, AGAP3, S1PR5, HECTD3, AC008687.2, SNORA71E, COPB2-DT, ADAMTS7P3, NPFFR1, INPP5B, MTND2P12, MIR3116-2, CPNE5, HS3ST6, SLF2, RPF2, SON, DRAXIN, ERGIC1, NRL, ENSG00000176124, CILP2, CEP112,
ENSG00000267858, PGAP2, CLSTN1, HSPB7, ZZZ3, LOC124905119, ANAPC4, PRMT5, SYNGAP1, TRAPPC5, TUBA1C, GNAS, NRDE2, CD59, PPOX, CDIP1, ENSG00000225392, PCBP1-AS1, AL158151.2, LACTB2-AS1, THOP1, ZNF879, MIR4673, MFSD11, STRADA,
KLHL42, TDP1, MEGF11, AC022167.2, FAM76A, TMEM147, DENND6A, ENSG00000238166, TNNI3, RPL13AP18, AFAP1-AS1, TUBB6, PINLYP, TMCO1, LOC124906143, REXO5, ATP6V1H, ZNF473CR, LOXL4, MTFP1, AC007619.1, CACNA1E, ENSG00000282413, EML5, TACC3,
SNORA52, TYK2, ENSG00000231942, AC005786.2, NUP210L, AC069234.3, GDPD3, CTCFL, WNK1, REPS1, ERC1, BRD4, SERPIND1, ENSG00000269352, ENSG00000244879, WRAP53, MGAT5, ENSG00000224448, ENSG00000217801, CSTF2, RALGAPA2, C7orf78, RPLP0P6, GOLGA1, Z92544.2,
AIP, CNPY2, LOC124903852, NEBL, HPCAL1, CEP78, RNU6-703P, ENSG00000266036, FTH1, FTCD, INSRR, KCNK4, RAB5IF, PSORS1C1, SRSF11, THAP3, FAM124A, HAAO, LMAN2, ZC3H3, L3MBTL1, MAPK3, CNPY3, PLCD1, NENF,
CLTB, TRAK1, NARF-AS2, ACTN3, IDH3B, PEBP1, OPRL1, AC005730.3, TNFRSF14, MACROH2A1, P2RX5, EMC1, PTP4A2, DNASE1L1, AC092143.2, MDC1, PTK7, PRKD3, MXD4, CNOT8, COL4A4, TNFRSF21, AL022322.1, ENSG00000244239, FZD5,
SNX19P4, HIF1A, GADD45A, FRG2MP, LNCOC1, RN7SKP4, ELAVL1, CDC34, CHID1, RPGRIP1, ENSG00000267280, PCOLCE2, ENSG00000239941, HES4, PPP1R7, ADAM15, ZNF385C, MYSM1, CYP17A1, NR1H3, DYNC1LI1, ENSG00000215878, ZNF143, ICAM1, FOXC1,
GAPDHS, FAM217A, ENSG00000279880, NOP53, SGPP1, CCDC157, ENSG00000260565, ALDH4A1, MYH14, CUTC, BTBD7, SEC13, AL137856.1, ENSG00000268279, ENSG00000271664, NRP1, SGO2, WASHC4, MIR941-4, MATN1-AS1, LINC02593, SLC25A44, NCBP3, ARL6IP4, ENSG00000234494,
ESRP2, CTNND1, LGALSL, NUDT19, TBX4, AC091153.2, DRC1, AC010761.3, AC022960.2, PLEKHO1, NR1I3, LRFN4, PSMA1, AZI2, SRI, RPF2P1, TNFRSF9, MAP7-AS1, DTYMK, USF2, NOL11, CFAP184, ZFYVE9, RGS2, RNA5SP277,
SNORA63, UPF3A, ENSG00000281331, ATG12, ENSG00000246877, NDST2, TTLL10, MIR624, ENSG00000273571, TAF4, ALKBH5, WDR82, MIR31HG, LIMD1, SH3TC1, FADS1, CPSF4, PDGFB, ENSG00000259784, TBC1D9, EHD1, ADAM11, RPL23AP40, AP1B1, SLC44A3,
AL390719.2, VHL, ZNF689, LINC00466, ATP1B1, PLEKHH1, ENSG00000234233, ENSG00000255508, HAUS3, MTR, AC118345.1, ARL5B, FKBP10, ADAM32, CCDC88B, BOLL, RN7SL44P, ENSG00000280221, RETREG2, UQCRQ, DCLK1, CENATAC, OGFR, ACAT2, FNDC3B,
ERO1A, AC004466.2, NDUFB5, AL132765.2, ENSG00000240490, PRSS33, CIT, AC002470.1, IER5L, RN7SL263P, PPP1R13B-DT, LOC105274304, KAT7, ENSG00000262248, ELMOD1, TPI1, CASP2, YIPF3, ING5, CDC45, LOC105372969, KDM7A-DT, TOLLIP-DT, FGFR3, PLEKHA1,
DNAAF10, LOC124900178, SMARCD2, CHTF18, ANKRD13A, MLLT6, ENSG00000063587, PNPT1, LAP3, GJB7, EEF1AKMT2, C17orf58, ENSG00000238045, PIM1, DGAT1, DICER1-AS1, MYMX, DSN1, C10orf95-AS1, NEURL2, TAF5L, MLLT11, AC007513.1, ENSG00000279789, MTSS2,
IFRD2, CELSR2, ENSG00000224543, TSKU-AS1, RNU6-227P, OTULIN, EMC3, RPL27AP4, EHBP1, SNORD63, ZFAND5, ENSG00000170919, RN7SKP202, PDGFRA, FAM120A, LOC101927793, PDLIM1, IRF2BP1, ENSG00000204791, ENSG00000250622, CBX1, MIR6784, FHIP1B, THAP3P1, EIF3L,
VENTX, JOSD1, EIF5A, TRPV4, MIR6514, MORF4L1, GANAB, AL442128.2, ENSG00000283580, PXDC1, MPP1, NPAS2, WASF1, CC2D1A, FGFR2, SFRP5, UCK1, SEPTIN11, NAMPT, DNA2, TTLL4, PRKD3-DT, PLK3, RN7SL558P, SLC22A31,
NOL6, AC087501.3, AQP7, VPS33B, SMAD6, ZDHHC16, MBP, C5orf15, SIPA1L1, AL513122.2, TIMP3, RTL10, ENSG00000174840, TTLL11-IT1, MIGA2, CAP2, SNORD83B, SYN3, PVALEF, STX6, EIF1, AC111170.2, ZNF396, PAPOLA, CDK4,
EPHB4, MED17, RASD2, RPS17P3, ERMARD, BCKDK, EIF2B4, HOOK3, GRINA, SPTLC2, AIMP1, ENSG00000256825, ENSG00000267436, ARID3A, GATA2, TULP4, EIF3G, RPS29, ENSG00000260519, ENSG00000248275, RNU6-33P, ENSG00000231702, MVB12A, AC008592.4, PDE4D,
ALDH1L2, DDX19B, TPBGL, ESCO1, PPP1R13B, ENSG00000262526, RPS6KA1, LINC00351, GPBP1L1, TMBIM1, MIR3202-1, SDHC, AADAT, AL035420.3, CD2BP2, MKNK1, TACC2, CHML, NHERF2, AC005379.1, STAU1, CRIP2, LTBP3, TUT1, PLEKHG3,
ENSG00000270761, ODF2L, SLC4A4, ENSG00000273151, MIR6759, ZNF232-AS1, EXO1, AL133406.3, BTRC, SHQ1, ITPK1-AS1, IFT25, CDC37, AC009102.2, AC023632.6, KCTD15, SETD6, GOLM1, PIH1D1, MAP3K20, D2HGDH, ENSG00000273084, MRPS14, PABPC4, RNU6-927P,
SMAP1, MME, TP53INP2, MDGA2, ENSG00000257896, TRIM3, SLC47A2, ETFA, CRIP1, NCAPH2, SMTN, HLCS-AS1, PDZD7, TIMM44, RNU6-900P, PIP5K1A, TJP2, FCHSD2, RPS11P5, ESRP1, NFS1, SHFL, RNY3P10, ZNF704, THOC7,
AUTS2, FARP2, ENSG00000230637, SLC41A3-AS1, MIR4484, ENSG00000223920, MIR4730, HINT2, PLEKHJ1, EVA1B, POLR3C, AC005480.1, RPEL1, GLG1, PCBP2, TIPIN, ACTR3B, KCNJ14, FGGY, TRIM17, GAREM1, PKP4, CHD9, SNX7, BOD1L1,
TNS2, KRT8P12, MYL12B, TARS3, ENSG00000225850, CORO1B, EPS8L3, TMEM92, DGKE, CTU2, RNASEK, TRAF7, NDUFA11, BATF2, GSK3B, BAZ1A, CYP26A1, AL513320.1, SCARB1, MN1, RNF10, ENSG00000231827, ZGPAT, AC010307.3, NABP2,
GPR27, XBP1, USP24, ENSG00000249494, SART1, TADA2B, ABCD1, C19orf44, ZBTB18, CBFA2T2, GPR157, AC135050.6, AGO1, CNTNAP2, MYL3, BAIAP2-DT, AP3S2, NDUFB10, ITPKA, GNPTG, CYP2W1, CTHRC1, EGLN2, AL390066.1, PPP6R2,
AL136295.6, IFRD1, MFSD2B, PKLR, TBC1D8-AS1, ENSG00000186301, GDF9, FLYWCH2, THEM4, ZNF639, ENSG00000227634, UBAP1L, LRP5, CARD10, CYB561A3, NDUFV1-DT, AC138393.3, JDP2, NR1D2, SFR1, ABCA7, ARHGAP39, ENSG00000252096, TSPAN10, MEIS3P2,
TRIM65, COX6A1, SACM1L, GRIFIN, IL12RB2, S100PBP, RN7SL685P, ZNF700, CFAP99, RAPGEF3, ZC3HAV1, CFLAR, PYCARD, RNU6-481P, MRPS15, DHRS7, STK26, AC005034.5, BPTF, LINC00301, TMEM266, AL020997.2, GYG1, ENSG00000277577, FBXL17,
COL5A1, ZNF891, TCF19, TFAP4, CENPM, TMEM147-AS1, PROSER3, WDR91, PKP1, YTHDF2, NID1, SCMH1-DT, AMOTL2, PDE8A, RIMS2, CDC123, MRPL40, RAB11FIP4, AC010463.3, ENSG00000231398, IDH3A, LINC02018, ENSG00000237938, ENSG00000231344, HNRNPA3P2,
KDM6B, ENSG00000277881, SERBP1, DONSON, ENSG00000230769, CDK11A, UBALD2, UBASH3A, MAP3K15, RSRC2, KLHDC2, FBXL19-AS1, RASSF1-AS1, MGAT5B, SLC48A1, PET117, TRAIP, CHRNA3, AC119403.1, MCAT, ADARB1, ENSG00000187653, LOC124902572, NDRG4, CACYBPP3,
OXA1L-DT, PNLIPRP2, TMEM121, EGFR, HEY2-AS1, CWF19L1, PAX2, KIAA1614, NLGN2, MRPS11, ZNF767P, KIF1A, ENSG00000279946, RNU6-1004P, RNF103-CHMP3, CPD, ALDH1A3-AS1, LCORL, CCDC62, POLA2, CAMK2B, AC093904.1, USP32, PIGX, NHERF1,
ITPRIPL2, GLIPR2, TLCD3B, UICLM, LTBP4, ALOX12, ENSG00000224129, SORBS3, SLC3A2, FAM13B, RNU7-179P, PYCR3, RNU6-220P, POMT2, FARS2, SFI1, MMP14, KCTD20, EXOSC10, ENSG00000237668, SNX16, GATAD2A, AC008147.2, LRCH4, RNF123,
TSN, MTMR4, RTN4RL1-AS1, CACNB1, NUCB2, CAPS, MYCBP2, RAB1B, PDXDC2P-NPIPB14P, MTHFR, DDB2, RGS19, CXCR4, ENSG00000245910, B3GALT9, LOC105372253, PRPSAP1, GALE, SREK1, FDXR, CLPX, ENSG00000264920, PDHA1, ASCL5, SFXN1,
WSB2, APLP1, ABHD12, TMEM240, ARHGEF25, MIR5585, SYPL2, SDF2, SEPTIN8, PML, DENND6B, LOC124904686, NOS3, ENSG00000249176, NUP93, ZNF384, RAD54B, SUGP2, LOC105378933, ANAPC5, DUSP1, MDFIC, EPPK1, BIRC6-AS2, VMA12,
EPHA10, TRAPPC10, ERCC4, ERI3, ATP5PD, NMRK1, TSC22D3, CTH, AC114488.3, CRB3, ENSG00000235790, WFDC2, CRYBG1, CRYGN, EPB41L5, CEP131, AC010632.2, SSTR5-AS1, WDR35-DT, ADRA2A, EBPL, PAFAH1B1, FGFR1, SFXN5, CBX3,
PDF, P4HB, ANGEL1, SH3PXD2A, PIP4K2A, ENSG00000226532, ENSG00000272282, ENSG00000280893, ENSG00000258531, AAR2, RN7SL507P, ITIH4, APOL4, ENSG00000277602, MIR6069, ENSG00000240524, LURAP1, AL080317.1, PAM16, BCRP9, RNU6-416P, NXPH3, RBSN, ENSG00000255726, AC092435.3,
GALNT16, CYB5R5, KCTD2, CLN5, MMP24OS, TCIRG1, PLPP3, TIAM2, ENSG00000260281, LNCPRESS1, SGCA, SLC40A1, FNBP1, VRK1, ENSG00000252408, RBP4, RUSC1, ZNF254, TICAM1, PPP1R8, RFNG, AC087752.3, PTGES3L-AARSD1, SCPEP1, SBSPON,
DBNL, TBC1D5, HBB, GAN, LIN9, EFNA5, TOR4A, CCDC51, FUOM, VASP, RPL35, ACOT9, AL160313.1, NUP155, OSER1-DT, AL096701.3, MPHOSPH9, USP20, RN7SL605P, ACVR1B, SPIDR, MTG1, ALKAL1, PXT1, ENSG00000234911,
PIF1, PPM1F, LOC124900264, LRRK1, CIAPIN1, CEP85, LZTS2, PROX2, PGK1, LATS1, SNORD69, ENSG00000229862, SH3RF3, SYT7, LRRC61, IFT140, ENSG00000260441, LOC100419624, LINC03020, EIF2AP1, TBX6, CASTOR1, GDF7, AGPAT3, ZZEF1,
ENSG00000246560, IGSF3, RAB40C, ENSG00000233328, ATP6V1F, OGG1, ZFTRAF1, CRYBG2, ERCC6L, GPATCH1, LDHA, LINC03100, ENSG00000264093, GTF2A1-AS1, WARS1, ENSG00000221406, RAB2A, SNORD73B, ERFE, PHF7, PPP1R12A, ASB13, NAA38, UNC13B, HAP1,
ATOH8, CHD9NB, SPIRE1, RPA1, ENSG00000265293, LOC101927702, FAXDC2, MCM10, RRP36, PACSIN1, ZBTB35, POM121, SFMBT1, LTO1, BTF3P6, ENSG00000254762, CSRP1, SPPL2B, TTC9C, AC012442.2, ENSG00000267980, RAC1, LARGE1, ENSG00000283143, MIR6760,
TMEM255B, ENSG00000253954, EFEMP2, CCDC180, EMD, ENSG00000248916, TSPAN4, ARHGEF1, ENSG00000215283, ENSG00000261459, BRD2, NQO1-AS1, DDX54, MEGF9, GOLGA5, TTC6, SNORA70J, ENSG00000230641, ENSG00000247317, AC016027.1, APBA3, FAAP20, ELK4, SRP54, BX649601.1,
CCDC160, EEF2, REPIN1-AS1, AC090164.3, RHOQ, COX4I2, ENSG00000228007, ENSG00000265401, SLC6A7, ENSG00000263345, LINC00528, SNORD37, MIR153-1, LINC03057, PCGF3, TXNRD2, ENSG00000264300, RIF1, MRC2, ENSG00000226186, SLC35B4, AC024270.2, ASPHD1, VWCE, GUK1,
AHDC1, NSMCE4A, LINC03048, TAB2, TMEM120A, NHSL3, SOX13, PGGHG, HEY2, SLIT3, OLFM2, PKM, AC100788.1, CASKIN1, AC005736.2, RNU6-991P, NRIP1, ENSG00000228286, CD81, TIMELESS, ZNF282, SMARCC2, AC010973.2, ACAP3, MIB1,
SCYL2, NMNAT1, MAN1B1-DT, TBX2, ZCCHC14, SALRNA2, GALNT17, UBE2G2, SNHG3, CACUL1, RPS18P14, HEXIM2-AS2, MAN1A2, MIR6794, NOTCH3, ELFN1-AS1, PTRH1, HID1, AMZ2, SH3D19, RNF113B, VEGFA, SNX21, CERK, ENSG00000253133,
RNA5SP452, ITGA3, MIR7845, JMJD8, SNORA2A, TMPO-AS1, MARVELD2, RNU6-1050P, MROH8, CCT2, MIR7155, MELTF, GRK6, ENSG00000213232, BANF2, PNKP, RN7SL487P, ENSG00000258446, AC009090.3, ARL4C, KIAA0930, ENSG00000266179, PITHD1, RNU6-317P, TRAF5,
LOC124903031, PRKCSH, TPRG1L, RN7SL104P, MSL1, RNU6-23P, ENSG00000254949, YJU2B, LINC01703, MIR4782, TSEN2, VMP1, RN7SKP85, NRBP1, SRPK3, AC012150.1, ENSG00000224277, RUFY3, ENSG00000241661, MATK, UBE2D2, SUN2, PALLD, NDUFB8, SRD5A1,
SEPTIN9, RNU7-57P, LINC02210, CEP19, POMGNT1, MORN1, PEX11B, USP48, PFKP-DT, AKAP1-DT, AK1, AARSD1, PRKAG2-AS2, MOB3A, UBE3A, SEC16A, GGPS1, PIGP, OTUB1, AL512380.2, AC092687.3, TOMM22, DEPDC4, CEP89, KCNN4,
STMN3, THRB, LBHD1, MST1L, DAP, ESAM-AS1, AF111167.1, ACP1, MXD3, TRAPPC3, CCDC12, LINC01778, ENSG00000103472, ENSG00000185168, CS, RNU6-298P, GSN-AS1, SNORD88A, CBX4, AL592494.2, MRPL20-AS1, MBOAT1, ENSG00000257135, MNX1, TRIM7,
EFNA4-EFNA3, AP000302.1, CHIT1, PDXP, CCNQ, EDF1, ZFP64, ACTN2, TNFSF12-TNFSF13, ENSG00000149557, ADSL, TMEM179B, AP3D1, BMP6, UTF1, AL358790.1, SLCO4A1, LRRC74B, MIR378J, ENSG00000272657, GGH, PCGF2, MRPS30-DT, IRAK3, ENSG00000282199,
LDLR, CCDC163, FRMD6-AS1, HACE1, DESI2, SRCAP-AS1, LRRC75B, LINC03143, HINT1, ZNF148, ENSG00000246095, GTF2H3, PRDX6-AS1, ENSG00000234699, CSDE1, ENSG00000235189, TOX2, AC106795.2, BORCS7, ENSG00000233297, PPP1R9B, ZNF785, RAD54L2, MIR6126, SPOP,
SNORD125, ENSG00000235463, PAXIP1, GLE1, FJX1, PRKACA, PLXND1, NCAPD3, FARSA, CSTL1, LSM14B, CERS4, B2M, ENSG00000229020, ARHGAP1, MIR4728, ENSG00000258741, PPFIA4, VCF1, FMNL1, TRPM7, NOL12, MICU1, MED1, ACVR1C,
TMEM175, TNFRSF18, EXTL1, AL354919.2, ALKBH7, SLC52A1, TOM1L1, MARCHF5, LIN28B, MNX1-AS2, ENSG00000283233, HSF4, MCTP1, LOC107985020, CAND1, MEAK7, AKTIP, CHUK, TMEM184B-AS1, ARSA, ZBTB44-DT, C15orf40, XKR8, CLPTM1L, SENP3,
RRP1, LBX1-AS1, SLC18B1, HORMAD1, ZNF211, LOC285804, OGFR-AS1, MIR1282, ZNHIT3, MIR5194, LMNA, SRCAP, TMEM52, HIC1, PRR5, RBM20, GPR32, EIF2B3, PKD1P6, RNF19A, UBE2G1, RPS27AP12, ZNF692, ENSG00000261691, QSOX2,
ADGRL3, KLF13, FNIP2, ILDR2, KIF16B, UBE2L3, TEDC2-AS1, RAB37, L1CAM, NAT14, ENSG00000225302, RHOC, AC109439.2, KASH5, RIOK1, MYO1D, C2orf92, RPL10P8, TRIM25, DCN, MRPL39, CTSBP1, DENND5A, TBC1D14, RN7SL181P,
RICTOR, AC008659.1, MRPS16, GLO1, INHA, PLEKHA4, MYBBP1A, ANKFY1, CRYBA2, CAMK1, KDM2B, EMC6, PFDN2, ARPC1A, ETV4, SNORA2C, SLMAP, ENSG00000236542, TCEA3, HOXA7, RASSF7, IFT52, P2RX6, FAM21EP, ENSG00000234946,
TAPBPL, ENSG00000281325, MRPL21, WNT3A, GEMIN6, CDKN1C, EFL1, NT5C2, CTPS1, TMEM132B, ENSG00000267778, LOC100996437, HS6ST1, RCOR1, OR7E156P, CDK5RAP2, ENSG00000282527, ENSG00000260290, ZDHHC8, HM13-AS1, PTCRA, ENSG00000227962, CDC14B, NOL4, UTP6,
UTP14A, RNASE11, ENSG00000256098, PCSK6, ENSG00000233264, TOB1-AS1, BCL6B, AL139246.5, PIP4K2C, ST13P4, CNIH3, COL4A3, TSPAN9, AC020917.2, HNRNPM, ENSG00000230137, TIGD7, ENSG00000277549, UVRAG, NDUFB8P2, CPB2-AS1, MIR4472-2, ANXA8, MIR200C, ABCF2,
SMARCC1, ENSG00000232296, ITPKC, LINC01451, KBTBD11-AS1, SLC30A2, DEF8, DDHD2, TECR, RNVU1-6, SNRNP200, BCOR, PRCPP1, RBBP8NL, VWA5B2, GNGT2, MAPKAPK5-AS1, NLRC5, ARPC1B, AC074257.1, AC084083.1, CIMAP1D, ZBTB7A, AC023790.2, ENSG00000226415,
AC111182.1, ENSG00000234383, FADS2, CBX5, SOX10, CD27-AS1, MIR124-3, GCC2, C1QBP, ARIH2, NCOA7, CYCSP55, SAMD10, POU4F1, ZNF786, DOT1L, B3GNT2, ATP1A1, RPSAP5, NTN4, SPNS2, TRARG1, CYP2R1, MIR1225, IFT74,
CHCHD2P1, ENSG00000255121, ENSG00000242588, IFIT3, BRPF1, DNAI1, ATP11A, ENSG00000256951, TEKTIP1, TAFAZZIN, RAB43, DDX24, PIK3CB, CDC42SE2, AJUBA, RBM23, STRN4, PDZD4, NCKAP5, AL021807.1, PDIA2, ASS1, JUN, MARCHF10-DT, SF3B2,
EIF4G3, LDLRAD2, FBXL14, MIR4739, ENSG00000237025, STARD5, ATP6V1A, PTPA, MIR378F, PRRT3-AS1, MYRF, AC016586.1, CDC7, RFK, LOC107985688, MYO15B, PAK4, FBXO11, ANKMY1, SLC12A7, SLC61A1, Z94721.1, TRIM37, PXK, HNRNPC,
PSMB9, GRPEL1, ENSG00000230715, CIZ1, SSR4, AL355001.1, RIN3, NPAT, ELOVL6, ENSG00000279441, CLASRP, MAD1L1, MIR7152, ENSG00000272724, SPMIP4, NOB1, ABCG4, ZDHHC9, E2F4, OAZ3, ARL4D, AL009181.1, ATP5ME, ARHGAP32, ENSG00000279861,
CEP72, GSTM5, NBPF15, ENSG00000272086, BCL2L2, ENSG00000268942, MSH2, TBC1D31, ZC3H14, ENSG00000227775, ACVRL1, TMEM132A, ACTR10, TRAF2, ENSG00000257078, ENSG00000270682, COMT, ENSG00000234983, AC113189.1, ENSG00000213888, ATP2A3, PABPC1L, ZBTB25, CEROX1, LINC01547,
PITPNC1, ENSG00000231808, PTMA, RNH1, ARRB1, NSD1, CORO1C, CCDC137, EFCAB7, SLC22A11, RPL7, BRAT1, CCDC78, LINC01750, ENSG00000233871, CUL1, SLC8B1, CREBRF, DCP1A, CDHR5, CAPN14, ENSG00000260148, FANCD2, ADNP-AS1, CT75,
CEBPB, RPL17P8, TPMT, RPL17P28, AC021491.1, AKR1A1, MTG2, HEXB, NSMF, ENSG00000260537, FUT5, LIF-AS2, CELF1, AL008635.1, RN7SL454P, LBR, SPIRE2, RFX1, GABPB2, KANK3, AC116348.1, ENSG00000236394, GJC1, STIMATE-MUSTN1, FOXK2,
AIRIM, CRELD2, MAMSTR, APOE, WASL-DT, NELFA, BEND3, PCK2, SCAMP3, ENSG00000176912, PRRX2, TRIM36, TSPOAP1-AS1, INSM1, LRRC75A, GOLM2, INKA1, SLC25A39, ENSG00000231840, RNA5SP463, ENSG00000224629, SNX4, PRDX3, RNU6-1112P, ENSG00000226005,
RN7SL870P, RTN4, MTA1-DT, ZNF638, ZNF587, KF456478.1, GATD1, MYH11, ENSG00000228620, AC002368.1, ITGB3BP, AC005486.1, DFFB, ENSG00000279610, ZYX, ENSG00000258982, TENT4A, SLC35E2B, ENSG00000278797, ENSG00000259931, LSM12, MYDGF, GRSF1, NOP58, RN7SL792P,
SEC22B, CALML4, MCAM, KLHL35, PRR5L, ENSG00000279672, BCL2L13, CYCSP52, ADGRB2, IQSEC3, COMMD5P1, NUP85, CYP51A1-AS1, RNF14P4, COTL1, TRIM26, PAXBP1-AS1, UQCR11, MYO9A, DVL2, SOHLH2, ZMYM4, MOB2, GPS2, CNOT6,
BCL2L14, NANP, GMFG, DNAJC10, HIP1, PTBP1, TIPE2, AP006259.1, HSBP1L1, RPL13AP20, PDZD2, ENSG00000235733, ENSG00000255198, RNPEP, SGIP1, LOC124900202, MAP1S, BICDL1, FASTKD4, TBC1D24, DIP2C, RERE, RNA5SP122, AC073842.2, MTREX,
AL355075.4, TRNP1, PSEN1, ENSG00000259404, MC1R, FAHD1, KLRG1, ENSG00000242992, AL023581.2, LCMT1, MAP7D1, DNMT1, PNPLA6, PDIA4, AL138963.4, Vault, SLC7A6, TOM1, ENSG00000233307, KLHDC8A, DDX23, YIF1A, PITRM1, TBKBP1, LINC02777,
ATP8A1, HLCS, ANKRD29, AC022784.6, OCEL1, LOC124905258, RPSAP51, RBM12, SLC37A3, RAB11FIP5, KRT8P28, RPSAP17, AC011511.3, ENSG00000206145, HSD17B4, CMBL, SPA17, RN7SL563P, PLD3, ZSWIM4, ENSG00000244730, ZNF417, ARL11, GFRA1, SCARNA6,
AC004854.2, PLEKHG2, MED28, GLOD4, DENND3, NEDD4, RN7SL760P, SGSM2, MYO18A, CYGB, ETFB, TRPC1, ATP2A2, GIT2, SETX, WDR13, CTSA, ENSG00000272933, NHP2, XPO5, SLC35F3, TPM2, DMRTB1, PKN2, CUEDC1,
NRK, PAX6, LGALS2, SVOPL, RNF32, ENSG00000280211, GRB2, TRIM27, SNORD23, SPATA32, PRAP1, ADORA2A-AS1, ENSG00000275406, ENSG00000270945, PORCN, PHRF1, RPS13, PODNL1, ENSG00000255749, COA4, NGEF, GABBR2, AP001107.3, DYNLT3, BCAR3,
CBX3P2, RET, AC037487.2, ACAD9, AL353771.1, KRTAP5-AS1, PPP1R1B, NPDC1, BRME1, RAVER2, SRSF5, HOXD10, ENSG00000267282, NECAB2, ENSG00000278939, SRP72, CLN3, ENSG00000187695, RPSAP71, AP000356.1, MPO, ISG15, ENSG00000282381, SLC25A3, WDR73,
VRK3, ELOA, AC009053.2, IQGAP2, ENSG00000261717, NUTF2P4, ENSG00000227417, METTL1, PAWRP1, GPR160, FAAP100, PSMA2, PRKDC, MIR212, ADHFE1, RNU2-59P, MIR6080, SEC23A, MTMR12, CBX7, DLG5, AL663074.1, RPL7AP77, CNPPD1, NOTCH1,
S1PR2, MFSD6L, AC007114.2, LAMB1, CATSPERD, LYPLA1, HSD17B14, GNL3, PARD6A, ZNF140, PBX3, ZNF768, RPAP1, FAM53A, CHN1, RBM5, P4HTM, ENSG00000184220, TMEM54, FYN, MYH9, EHMT2, TBC1D1, INTS13, BMAL2,
PRPF40B, CDPF1, METTL3, XKR4, EN2-DT, CRYZL2P, HHAT, PRADX, GK5, FAM107B, IREB2, SLC12A4, DHCR7, ATP6V0A2, RNF220, GPT, ENSG00000232508, ENSG00000230339, ENSG00000234353, PIP5K1C, DHX16, ENSG00000246263, BCL7B, STAT2, ENSG00000259374,
TMC6, PLCD4, HECTD4, LOC124904535, STX8, CRISPLD2, KDM7A, CHMP4A, GNG7, RN7SL20P, SIPA1L3, USP34, AC093459.1, ABHD5, POLR2J3-UPK3BL2, LARP7, CMC4, GTPBP3, TCP11L1, RNU6-693P, MIR6776, KCNMA1, ERN2, TSPO, SPRYD3,
SIRT2, MLC1, INTS1, DBI, SLC16A3, ANO10, FO393419.2, ENSG00000261680, RGS17, ENSG00000279227, VDAC1, SIRT7, DGUOK, ADM2, CREG2, ANKRD31, FIS1, DIP2A, ZFP1, RNASEK-C17orf49, AP001505.1, RTN4R, TMUB1, TMSB15B, ARL16,
GGA3, KCNJ12, LY6S-AS1, MTHFD1, LOC102724135, TMEM184A, HPS6, BTF3, NR2F6, GMEB2, CARD9, ENSG00000258210, ENSG00000279528, TOMM20, LHFPL3, SNX32, GRIN2B, ENSG00000269038, ENSG00000259746, GDNF, AC136475.9, GTF2F1, POLE, NDUFAB1P1, SLC39A7,
NME2, LOC105370645, NUMA1, CALR3, BRD3, CEP164, CD99P1, KRABD3, ELL, MELK, DGCR6L, ENSG00000266236, NBPF1, CHD8, ATP6V0B, SLC6A9, PKN3, ZFYVE21, ENSG00000270352, ENSG00000236176, ABCA5, AC017100.1, TBL3, TTLL7, GCGR,
ENSG00000267446, AC010451.2, C16orf89, SHROOM2, PRKCH, TP53, ECHDC2, TLX3, SKIC3, TSPAN1, ANTKMT, POGLUT3, PRKD1, ENSG00000232437, MRPL22, MTUS2, ENSG00000229106, SLC9A5, TBX3, MMP16, ENSG00000280287, ENSG00000229886, INPP5K, COL2A1, AP000692.2,
TLX1NB, IGFALS, ENSG00000274717, RNU6-942P, DYRK2, LINC02189, ENSG00000225138, SNORD63B, PYGL, MEX3A, ENSG00000227540, SETD1A, DLK2, KPNB1, SIK2, AL022313.2, PRODHLP, HYAL1, PGF, ESR1, PIMREG, WAPL-DT, SYT17, MGAT4B, RNF44,
DSP, DENND1B, C2orf72, POU3F3, TMIGD2, NAMPT-AS1, GPRASP2, TCEANC2, CATSPERZ, MICAL3, ENSG00000227589, GALNTL5, ABLIM1, SCAF4, SLC18A2-AS1, IRGM, MRPL13, SNORD38A, LHPP, JRK, AL157871.5, RBBP7, C2CD3, LINC02936, TCF3,
ADAMTSL4, ENSG00000270849, ZMYND10, DPH1, STX5-DT, ENSG00000235501, ENSG00000242242, ENSG00000249019, DARS2, AC100791.3, TOP3B, STAG2, SMG7-AS1, AKNA, ENSG00000271600, AC007342.1, ENSG00000242687, PITPNA, FMNL3, MET, NCAPD2, GPR20, POGZ, KCNH5, ENSG00000253439,
COX4I1, IPO7, GAB4, GALP, GRM4, PPRC1, CSMD2, EML6, MIR3127, RHPN1-AS1, SNX24, ENSG00000281137, PPP1R1A, SNCG, RNU6-59P, TRIM66, KIF22, RN7SL49P, DPY19L2, LEPR, ARHGAP27, AFDN, BCAN, STUB1, ALDH1A3,
FN1, BORCS8, C20orf144, CBLB, LTBR, DNMT3A, IRF5, AP001453.1, TFAP2E-AS1, ENC1, RNY3P12, SRSF1, CFAP251, ACSBG2, HP1BP3, NR1H2, TIAL1, CCDC18, GSN, ENSG00000235672, DHX37, PALM3, LTBP2, USH1G, ENSG00000163156,
NUP50-DT, GAK, ENSG00000223589, TMCC2, CCL5-AS1, SLC12A8, MGC16275, CRYGEP, RIPOR1, KNTC1, RPS27A, CHERP, GSG1, ALDH3A2, DYNLT5, MCCC2, AC021491.4, HSD17B8, LOC105372435, ATP8B3, ZFP36L2, RPS25, ZNF789, HMGCLL1, ENSG00000273189,
CACNB4, ENSG00000278055, NLRP4, THOC1, PITPNB, SLC7A5, AC068580.1, ENSG00000235522, RAB7A, GRID1, UCK2, BRAF, TNIP2, ENSG00000235280, CYBRD1, LINC01525, FSD1, TUT4, SNORA80E, ENSG00000267110, LIFR, MIR6874, KIFC1, LMBR1, ENSG00000268869,
ACTL6A, NEK4P2, ENSG00000211513, PLEC, RAPSN, NOP16, TNNI2, AC087289.5, ENSG00000215483, GPR3, TNRC6C, SLC52A2, LOC101928335, LCA5L, DLG3, PHB1P9, RNU6-1238P, ZBTB34, ADRB1, ABCA2, ENSG00000255949, CD22, EPHB2, MTCL2, ENSG00000228043,
AL136984.1, SLC41A3, FAM219B, KDM4C, ENSG00000261487, RPL34P20, PAFAH2, PCNX3, YWHAZ, TDRD9, ROBO3, RNF103, AURKB, PAQR9-AS1, MIR5188, UBXN6, MROH6, METTL25B, ENSG00000231699, HSPE1P26, AL691432.2, AC120024.1, PTPRCAP, ABTB3, ARHGAP10,
PHKA1, PRCC, NKIRAS1, AK2, TMEM150C, ARHGAP21, WSPAR, VINAC1P, BAIAP2L1, C8G, ENSG00000259677, THAP2, ZIC2, SLC38A9, PRSS56, FGD3, TRAPPC12, CEP85L, CNP, SLC22A23, SACS, GARRE1, STAC2, E2F6, IL20RA,
RPS17, DHCR24, TNFSF12, FTL, ENSG00000279803, ABCC1, LOC124902280, RASAL2, LDB1, ENSG00000279174, CLEC17A, IBA57-DT, AL139288.1, TRIM2, SQLE, RSPH1-DT, AC011498.3, SCMH1, TMEM95, MAFF, RPS27P26, PTPMT1, RNU1-84P, ENSG00000268643, PAF1
